GBP2 (Saccharomyces cerevisiae): relations recorded in curated interaction databases

GBP2 interacts with ARD1 (IntAct) [PMID 16429126]; BMS1 (IntAct) [PMID 16429126]; CDC40 (BioGRID) [PMID 24452287]; DSN1 (BioGRID) [PMID 21107429]; ECM1 (IntAct) [PMID 16429126]; EMG1 (IntAct) [PMID 16429126]; ESF1 (IntAct) [PMID 16429126]; GAR1 (IntAct) [PMID 16429126]; HRP1 (IntAct) [PMID 16429126]; IMD2 (IntAct) [PMID 16429126]; IMD3 (IntAct/BioGRID) [PMID 11805837, 16429126]; IMD4 (IntAct) [PMID 16429126]; IMP3 (IntAct) [PMID 16429126]; IMP4 (IntAct) [PMID 16429126]; KNS1 (IntAct/BioGRID) [PMID 20489023]; KRI1 (IntAct/BioGRID) [PMID 16429126]; KRR1 (IntAct) [PMID 16429126]; LSM4 (IntAct) [PMID 16429126]; LTV1 (IntAct) [PMID 16429126]; MOB2 (IntAct) [PMID 10688190]; MRPL9 (IntAct) [PMID 16429126]; NHP2 (IntAct) [PMID 16429126]; NOB1 (IntAct) [PMID 16429126]; NOC4 (IntAct) [PMID 16429126]; NOP14 (IntAct) [PMID 16429126].
GBP2 interacts with NOP56 (IntAct) [PMID 16429126]; NOP58 (IntAct) [PMID 16429126]; NOT3 (IntAct) [PMID 16429126]; NRD1 (IntAct) [PMID 16429126]; OLA1 (IntAct) [PMID 16429126]; PAB1 (BioGRID) [PMID 22836166]; PNO1 (IntAct) [PMID 16429126]; PUS7 (IntAct) [PMID 16429126]; PWP2 (IntAct) [PMID 16429126]; RCL1 (IntAct) [PMID 16429126]; RPL36A (IntAct) [PMID 16429126]; RPN2 (IntAct) [PMID 16429126]; RPS13 (IntAct) [PMID 16429126]; RPS17A (IntAct) [PMID 16429126]; RPS17B (IntAct) [PMID 16429126]; RPS20 (IntAct) [PMID 16429126]; RPS3 (IntAct) [PMID 16429126]; RPS5 (BioGRID) [PMID 14769921]; RRP12 (IntAct) [PMID 16429126]; RRP8 (IntAct) [PMID 16429126]; RRP9 (IntAct) [PMID 16429126]; SEN1 (IntAct) [PMID 18342605]; SSA1 (IntAct) [PMID 19536198, 23217712]; SSA2 (IntAct) [PMID 16429126]; TIF1 (IntAct) [PMID 16429126].
GBP2 interacts with TOM1 (BioGRID) [PMID 27552055]; TOP2 (IntAct) [PMID 16429126]; TRM1 (IntAct) [PMID 11283351]; TSR1 (IntAct) [PMID 16429126]; UTP15 (IntAct) [PMID 16429126]; UTP18 (IntAct) [PMID 16429126]; UTP20 (IntAct) [PMID 16429126]; UTP4 (IntAct) [PMID 16429126]; UTP6 (IntAct) [PMID 16429126]; XRN1 (IntAct) [PMID 16429126].